Curated Gene Ontology annotations of one organism
Evidence codes: IPI physical interaction; ISS sequence or structural similarity

host cell Golgi membrane (cellular component, GO:0044178)
- P19725 (Structural polyprotein): located in, ISS

host cell cytoplasm (cellular component, GO:0030430)
- O40955 (Non-structural polyprotein p200): located in, ISS

host cell membrane (cellular component, GO:0033644)
- O40955: located in, ISS

host cell mitochondrion (cellular component, GO:0033650)
- P19725: located in, ISS

virion membrane (cellular component, GO:0055036)
- P19725: located in, ISS

5'-3' RNA polymerase activity (molecular function, GO:0034062)
- O40955: enables, ISS

ATP hydrolysis activity (molecular function, GO:0016887)
- O40955: enables, ISS

protein binding (molecular function, GO:0005515)
- O40955: enables, IPI with UniProtKB:Q07021 PMID:22238231; enables, IPI with UniProtKB:Q9MZE0 PMID:22238231

ribonucleoside triphosphate phosphatase activity (molecular function, GO:0017111)
- O40955: enables, ISS

Organism: Rubella virus vaccine strain RA27/3
